Organism: Mus musculus
Source: miEAA, GO Annotations indirect mature

microRNAs (5):
mmu-miR-466i-5p, mmu-miR-466l-5p, mmu-miR-466n-5p, mmu-miR-466k, mmu-miR-466d-5p

microRNA set: positive regulation of synaptic vesicle priming (GO:0010808)
